bladder transitional cell carcinoma cell
Homo sapiens, Harmonizome dataset TISSUES Text-mining Tissue Protein Expression Evidence Scores

Cancer that forms in transitional cells in the lining of the bladder. (BRENDA Tissue and Enzyme Source Ontology, BTO_0002816)

Set type: tissue
Association: protein-tissue associations from automated text-mining of biomedical literature
Measurement: association by text-mining

Genes (234):
HEPACAM, MZF1, ABCB6, CD74, MIF, CDKN1B, TFRC, CCND1, PARP1, MTOR, CDC25C, CD44, TF, CDH1, BIRC5, TP53, UPK2, IFNA2, ELAVL3, MYEOV, CDH2, ART1, UPK1B, TIPARP, CASP3,
C1QTNF6, LUC7L3, UPK3B, KCNK10, NF2, EGFR, RASSF1, IFNA6, XIAP, HGS, CNOT1, F7, PLEKHB1, HAT1, FGFR3, FNBP1, POU6F1, PODN, EIF4EBP1, PRAMEF12, FGFR1, MUC7, CXCL8, ESR1, UPK3A,
CDKN1A, STAM, PPARG, CTSB, HRAS, LOX, CRBN, IFNB1, EFNA1, SKP2, TNFSF10, ODF1, TSPO, ROCK1P1, HBEGF, EREG, MET, STAT3, HIPK2, RPE, CCL22, COX5A, IFNA1, F3, HSP90AA1,
ROCK1, MT3, POU3F3, MCRIP2, SERPINB2, NRG2, CCNB1, AKT1, UPK1A, CDK2, TFPI, MIR10A, TACC3, MAP2K3, HPGD, TNFRSF10B, TRIP10, HMBS, SH3GL2, BAX, SAA4, FAXDC2, TPX2, THBS1, ERV3-1,
MYCN, FOXO3, PPM1D, PPARD, UNC5B, APAF1, IDO1, ANXA5, POU3F2, CDK1, EPHA2, S100A11, NBPF8, NR2C2, DHCR24, ID1, PODXL, OR2AG1, EPAS1, KRT7, IL21, CPM, HMGB1, TNFRSF10A, MSN,
ENTPD5, PTPRN2, AREG, FGF9, ARHGAP35, PLG, GPI, RB1, CLEC3A, DAG1, TYMP, NR1I2, LTA, IL1A, MMP9, CLEC2B, CLEC10A, PTPN13, DUSP1, FASLG, BCL2, ZYX, TRPV2, AMFR, IL6,
ALDH1A2, FLT4, DKK3, CASP10, PRIMA1, XRCC6, LPO, REST, ERBB4, KRT13, AQP7, DACH1, LALBA, BTG2, NUMA1, CYBB, B4GALT5, AKT3, CFLAR, RPS6KB1, PTGER4, EDNRB, DAPK1, KRT18, SIRT1,
PRKDC, NCOR1, C4A, SOCS3, CXCL10, HAS2, ICAM1, HAS1, DNTT, PDPN, IGHV3-30, VEGFC, KCNK9, NQO1, PPP1R12A, SERPINC1, POR, EDNRA, SRSF1, CASP9, TNFRSF1A, GSR, CAT, ESR2, MMP1,
PRSS8, MMP2, FGFR2, SOD2, F2, PROS1, AR, CD40LG, IL4, TNF, EDN1, TYR, FGF1, HIF1A, MRE11, PLA2G6, PLAU, CKB, FLT1, WEE1, RFXANK, RNASEL, SPINK1, DNM2, MPZ,
IL1B, KRT8, RARB, FOXA1, SRC, SIRT2, CD68, FOXP3, HDAC4
